Set: pyrophosphatase activity (GO:0016462)
Species: Saccharomyces cerevisiae
Database: YeastEnrichr library GO Molecular Function 2018
Set type: genes annotated to a Gene Ontology molecular function

Genes (20):
- DPP1 (bifunctional diacylglycerol diphosphate phosphatase/phosphatidate phosphatase)
- DCP2 (decapping enzyme complex catalytic subunit)
- HNT2 (bis(5'-adenosyl)-triphosphatase)
- PPA2 (inorganic diphosphatase PPA2)
- HIS4 (trifunctional histidinol dehydrogenase/phosphoribosyl-AMP cyclohydrolase/phosphoribosyl-ATP diphosphatase)
- PPN1 (endopolyphosphatase)
- DCS2 (5'-(N(7)-methyl 5'-triphosphoguanosine)-(mRNA) diphosphatase)
- PPX1 (exopolyphosphatase)
- NPP1 (nucleotide diphosphatase/phosphodiesterase NPP1)
- PHO5 (acid phosphatase PHO5)
- IPP1 (inorganic diphosphatase IPP1)
- PCD1 (8-oxo-dGTP diphosphatase)
- RAI1 (decapping nuclease)
- YND1 (apyrase)
- HAM1 (nucleoside triphosphate pyrophosphohydrolase HAM1)
- YSA1 (ADP-ribose diphosphatase)
- DDP1 (polyphosphatase DDP1)
- CAX4 (dolichyldiphosphatase)
- DCS1 (5'-(N(7)-methyl 5'-triphosphoguanosine)-(mRNA) diphosphatase)
- NPP2 (nucleotide diphosphatase/phosphodiesterase NPP2)
